# dorsal acute muscle

Organism: Drosophila melanogaster
Source: FlyBase phenotype annotations (phenotypic class, or the anatomical structure affected)

A dorsally located hypodermal muscle of the embryonic/larval musculature that runs from a dorsal posterior muscle attachment site to a ventral anterior one.

Genes whose perturbation gives this phenotype (1):
- rols (rolling pebbles): rols<08232ex18> PMID:11709189; rols<08232> PMID:11709189; rols<S127303> PMID:11709189

Further genes annotated to more specific terms (40):
sns, aop, vn, wg, Cdk1, blow, mbc, htl, nau, foi, N, spi, tup, Vrp1, eve, Antp, pnt, aos, rho, mspo, byn, WASp, csw, Mef2, spdo,
insc, east, kn, lqf, Egfr, lmd, Delta, numb, Poxm, koi, ab, mib2, klar, mir-1, sing

Identifier: FBbt:00058308
Synonyms: DA muscle
Parent terms: is a larval acute muscle
Child terms with annotated genes: dorsal acute muscle cell (40); mesothoracic dorsal acute muscle (7); A1-7 dorsal acute muscle (33); dorsal acute muscle 1 (28); dorsal acute muscle 2 (5); dorsal acute muscle 3 (10)
